GO term: 2',3'-cyclic GMP-AMP binding
Species: Mus musculus
Database: Gene Ontology annotations
Description: Binding to 2',3' cyclic GMP-AMP (cGAMP) nucleotide, a cyclic purine dinucleotide that consists of AMP and GMP units cyclized via 2',5' and 3',5' linkages.
Identifier: GO:0061507
Synonyms: 2',3' cGAMP binding; 2',3' cyclic GAMP binding; 2',3'-cGAMP binding; 2',3'-cyclic GAMP binding; 2',5-3',5'-cyclic GMP-AMP binding; c[G(2',5')pA(3',5')p] binding
Parent terms: is a adenyl ribonucleotide binding; is a guanyl ribonucleotide binding; is a anion binding; is a cyclic GMP-AMP binding
Aspect: molecular function
Evidence codes: IBA biological aspect of ancestor; IDA direct assay; IEA electronic annotation; ISO sequence orthology

Genes annotated directly (2):
- Sting1 (stimulator of interferon response cGAMP interactor 1): enables, IDA PMID:23258412; IDA PMID:26300263; IDA PMID:26669264; IBA; 2 more
- Slc19a1 (solute carrier family 19 (folate transporter), member 1): enables, IEA; ISO
